Organism: Homo sapiens
Source: Alliance of Genome Resources disease annotations
Evidence codes: IAGP association of genotype and phenotype

Associated genes (1):
- AR (androgen receptor): implicated, IAGP

Disease: partial androgen insensitivity syndrome
An androgen insensitivity syndrome that is characterized by a 46,XY karyotype and testes that produce age-appropriate androgen levels but have undermasculinized external genitalia due to defects in androgen action.
Identifier: DOID:0080776
Synonyms: ANDROGEN INSENSITIVITY, PARTIAL, WITH OR WITHOUT BREAST CANCER; FAMILIAL INCOMPLETE MALE PSEUDOHERMAPHRODITISM, TYPE 1; PAIS; partial androgen insensitivities; Partial Androgen Insensitivity; Partial Androgen-Insensitivity Syndromes
Parent terms: is a X-linked recessive disease; is a androgen insensitivity syndrome
